portal hypertension
Homo sapiens, Alliance of Genome Resources disease annotations

Abnormal increase of resistance to blood flow within the hepatic PORTAL SYSTEM, frequently seen in LIVER CIRRHOSIS and conditions with obstruction of the PORTAL VEIN.

Identifier: DOID:10762
Synonyms: Cruveilhier Baumgarten Syndrome; NCPH
Parent terms: is a hepatic vascular disease
Child terms with annotated genes: esophageal varix (1)
Evidence codes: IAGP association of genotype and phenotype; IDA direct assay; IEA electronic annotation; IEP expression pattern; IMP mutant phenotype

Associated genes (49):
- ALOX5 (arachidonate 5-lipoxygenase): implicated via orthology, IEA based on Alox5 (Rno)
- ANGPT2 (angiopoietin 2): implicated via orthology, IEA based on Angpt2 (Rno)
- ARRB2 (arrestin beta 2): marker via orthology, IEA based on Arrb2 (Rno) | marker, IEP PMID:24337852
- AVP (arginine vasopressin): implicated via orthology, IEA based on Avp (Rno)
- AVPR1A (arginine vasopressin receptor 1A): marker, IEP PMID:12641544
- BDKRB2 (bradykinin receptor B2): implicated via orthology, IEA based on Bdkrb2 (Rno)
- CCL2 (C-C motif chemokine ligand 2): marker, IEP PMID:17161183
- CPEB1 (cytoplasmic polyadenylation element binding protein 1): marker via orthology, IEA based on Cpeb1 (Rno)
- CPEB4 (cytoplasmic polyadenylation element binding protein 4): marker, IEP PMID:26627607
- CX3CL1 (C-X3-C motif chemokine ligand 1): marker via orthology, IEA based on Cx3cl1 (Rno)
- CX3CR1 (C-X3-C motif chemokine receptor 1): marker via orthology, IEA based on Cx3cr1 (Rno)
- DBH (dopamine beta-hydroxylase): marker via orthology, IEA based on Dbh (Rno)
- DDC (dopa decarboxylase): marker via orthology, IEA based on Ddc (Rno)
- DGUOK (deoxyguanosine kinase): implicated, IAGP
- DUSP1 (dual specificity phosphatase 1): marker via orthology, IEA based on Dusp1 (Rno)
- EDN1 (endothelin 1): implicated via orthology, IEA based on Edn1 (Rno)
- EDNRA (endothelin receptor type A): implicated via orthology, IEA based on Ednra (Rno)
- EDNRB (endothelin receptor type B): implicated via orthology, IEA based on Ednrb (Rno)
- F5 (coagulation factor V): marker, IEP PMID:2777210 | marker via orthology, IEA based on F5 (Rno)
- FGFR2 (fibroblast growth factor receptor 2): marker via orthology, IEA based on Fgfr2 (Rno)
- GCH1 (GTP cyclohydrolase 1): marker via orthology, IEA based on Gch1 (Rno)
- GIMAP5 (GTPase, IMAP family member 5): implicated, IAGP
- GRK2 (G protein-coupled receptor kinase 2): marker via orthology, IEA based on Grk2 (Rno)
- HMOX1 (heme oxygenase 1): implicated via orthology, IEA based on Hmox1 (Rno)
- HSP90AA1 (heat shock protein 90 alpha family class A member 1): marker via orthology, IEA based on Hsp90aa1 (Rno)
- HSP90AA4P (heat shock protein 90 alpha family class A member 4, pseudogene): marker via orthology, IEA based on Hsp90aa1 (Rno)
- IL1B (interleukin 1 beta): marker via orthology, IEA based on Il1b (Rno)
- JAK2 (Janus kinase 2): implicated, IMP PMID:26385087 | implicated via orthology, IEA based on Jak2 (Rno)
- MAPK1 (mitogen-activated protein kinase 1): implicated via orthology, IEA based on Mapk1 (Rno)
- MTOR (mechanistic target of rapamycin kinase): implicated via orthology, IEA based on Mtor (Rno)
- NGFR (nerve growth factor receptor): marker via orthology, IEA based on Ngfr (Rno)
- NOS1 (nitric oxide synthase 1): implicated via orthology, IEA based on Nos1 (Rno)
- NOS3 (nitric oxide synthase 3): implicated via orthology, IEA based on Nos3 (Rno)
- NR1D1 (nuclear receptor subfamily 1 group D member 1): marker via orthology, IEA based on Nr1d1 (Rno)
- NR1H4 (nuclear receptor subfamily 1 group H member 4): implicated via orthology, IEA based on Nr1h4 (Rno)
- PIK3R1 (phosphoinositide-3-kinase regulatory subunit 1): implicated via orthology, IEA based on Pik3r1 (Rno)
- PRKCD (protein kinase C delta): marker, IEP PMID:17659678
- PRL (prolactin): implicated via orthology, IEA based on Prl (Rno)
- PTEN (phosphatase and tensin homolog): implicated via orthology, IEA based on Pten (Rno)
- PTGS2 (prostaglandin-endoperoxide synthase 2): implicated via orthology, IEA based on Ptgs2 (Rno)
- REN (renin): implicated, IDA PMID:12854169
- SERPINF1 (serpin family F member 1): marker via orthology, IEA based on Serpinf1 (Rno)
- TH (tyrosine hydroxylase): marker via orthology, IEA based on Th (Rno)
- TIMP2 (TIMP metallopeptidase inhibitor 2): implicated via orthology, IEA based on Timp2 (Rno)
- TMEM67 (transmembrane protein 67): implicated, IAGP PMID:29112083
- TNF (tumor necrosis factor): marker via orthology, IEA based on Tnf (Rno)
- VASH1 (vasohibin 1): marker via orthology, IEA based on Vash1 (Rno) | implicated, IDA PMID:24390792
- VEGFA (vascular endothelial growth factor A): marker via orthology, IEA based on Vegfa (Rno)
- XDH (xanthine dehydrogenase): marker via orthology, IEA based on Xdh (Rno)

Further genes annotated to more specific terms (1):
ALB
